Phenotype: minor mitochondrial derivative
Species: Drosophila melanogaster
Database: FlyBase phenotype annotations (phenotypic class, or the anatomical structure affected)
Description: Smaller mitochondrial derivative that develops from mid elongation spermatid stage onwards. It lies at a 30 degrees angle to a plane that splits the central pair of axoneme microtubules.
Identifier: FBbt:00004953
Parent terms: is a cell component; is a male-specific anatomical entity; part of Nebenkern derivative

Genes whose perturbation gives this phenotype (11):
- cmb (combover): cmb<KO> PMID:31391193
- Chc (Clathrin heavy chain): Chc<4> PMID:9550716
- spag4 (sperm-associated antigen 4): spag4<unspecified> PMID:20647369
- l(1)10Bh (lethal (1) 10Bh): l(1)10Bh<1>
- mmm (missing minor mitochondria): mmm<MB04232> PMID:34822845
- CNT1 (Concentrative nucleoside transporter 1): CNT1<FD> PMID:36105362
- Diap1 (Death-associated inhibitor of apoptosis 1): Diap1<C422Y.βTub85D> PMID:14737191
- Pink1 (PTEN-induced putative kinase 1): Pink1<5> PMID:18799731
- Cyt-c-d (Cytochrome c distal): Cyt-c-d<bln1> PMID:14737191
- Cds (CDP-diacylglycerol synthase): Cds<CB-0128-3> PMID:26791243
- gish (gilgamesh): gish<04895> PMID:19269340
